protein phosphatase binding
Candidozyma auris, Gene Ontology annotations

Binding to a protein phosphatase.

Identifier: GO:0019903
Parent terms: is a phosphatase binding
Child terms with annotated genes: protein phosphatase 1 binding (1)
Aspect: molecular function
Evidence codes: IEA electronic annotation

Genes annotated directly (2):
- B9J08_000733: enables, IEA
- B9J08_002697: enables, IEA

Further genes annotated to more specific terms (1):
CJI97_001028
